# 237 min post first-cleavage Ce

Organism: Caenorhabditis elegans
Source: WormBase development annotations

The time period encompassing the 237th minute post first cleavage at 20 Centigrade with respect to Sulston's lineage tree.

Genes expressed at this stage: WBPaper00040986 (99):
rad-54.L2, cep-1, F16B12.6, tbx-38, C50F7.5, die-1, tbx-8, zip-9, eef-1A.1, myrf-2, cnd-1, mel-28, tbx-11, moe-3, alr-1, fkh-4, ref-2, lsy-27, nhr-23, pal-1, pha-4, mir-57, ges-1, hlh-16, lin-1,
nfyb-1, hlh-1, egl-5, vab-7, pbrm-1, ref-1, lin-13, ceh-21, pgp-2, rbm-26, ceh-16, hnd-1, mnm-2, nhr-49, ceh-41, nhr-79, cdc-5L, tlp-1, elt-1, nob-1, T22C8.3, madf-10, lin-11, lin-39, dpl-1,
sdz-28, glp-1, lgmn-1, hmg-1.2, gadr-1, B0310.2, sma-9, swsn-7, tbx-37, tps-2, eor-1, attf-4, nhr-67, pgp-3, ceh-6, isw-1, mep-1, dhhc-10, ceh-36, mab-5, R144.3, nhr-25, elt-2, lin-32, nhr-2,
F21D5.9, nhr-171, attf-2, lin-26, dmd-4, elt-6, zip-8, tbx-9, nhr-69, unc-130, nhr-68, saeg-2, dpy-31, sup-37, dsl-1, pros-1, egl-27, sdz-38, lir-2, tbx-35, hlh-26, ceh-32, C25D7.10, ceh-43

Identifier: WBls:0000348
Parent terms: is a occurrent; is a C. elegans life stage occurring during gastrulation; part of gastrulating embryo Ce
